Transcription factor: PRDM1 (PR/SET domain 1) (part 2 of 2)
Species: Homo sapiens
Database: UniBind robust binding sites
Method: ChIP-seq peaks with a well-placed motif match, within 1000 bases of a transcription start site; from most of the collection's experiments

Genes with a site, most supported first, continued:
PLEKHA4, SAXO3, PPFIA3, FLT3LG, ENSG00000273189, RPS11, PRRG2, NOSIP, PRR12, TSKS, MIR4749, IL4I1, ATF5, NUP62, AC010624.2, NAPSB, SPIB, LRRC4B, C19orf48P, KLK4, ETFB, AC008750.5, SPACA6, ZNF613, ZNF350,
ZNF616, PPP2R1A, ZNF836, ENSG00000267827, AC010320.1, ZNF480, AC010320.3, ZNF528, ZNF528-AS1, ZNF808, ZNF701, ZNF83, LOC122539214, ZNF611, ZNF600, ZNF28, ZNF468, ZNF888, ENSG00000269646, ZNF321P, ZNF816, ZNF816-ZNF321P, ZNF677, ZNF845, ZNF525,
ZNF765, ZNF761, TPM3P9, MYADM, ENSG00000228323, PRKCG, CDC42EP5, PPP1R12C, PTPRH, AC010327.5, BRSK1, IL11, SSC5D, SBK3, ZNF865, ZNF580, CCDC106, ENSG00000267689, VN1R106P, ZNF460, ZNF460-AS1, TPRG1LP1, ID2, SMC6, GEN1,
ATAD2B, UBXN2A, TP53I3, ENSG00000286707, ADGRF3, KCNK3, NRBP1, FOSL2, STRN, QPCT, ENSG00000285925, CYP1B1-AS1, TMEM178A, EML4, EML4-AS1, THADA, PRKCE, CRIPT, PIGF, CALM2, ENSG00000273269, FBXO11, LOC100506235, RTN4, MTIF2,
CCDC88A, ENSG00000233594, PPP4R3B-DT, PPP4R3B, EFEMP1, BCL11A, PAPOLG, EHBP1-AS1, VPS54, AC012368.1, AC007880.1, MEIS1, PPP3R1, PPP3R1-AS1, ANTXR1, NFU1, SMANTIS, TIA1, ADD2, RNU6-105P, DUSP11, TET3, AC073046.1, AC073263.1, LOXL3,
MRPL35, EIF2AK3, EIF2AK3-DT, KCNIP3, LOC105373496, CHST10, ENSG00000226034, CNOT11, SLC9A2, POU3F3, AC018730.1, MRPS9-AS1, LIMS1, CCDC138, AC068491.3, ENSG00000228615, ENSG00000234997, MIR1302-3, ENSG00000287165, ACTR3, ACTR3-AS1, LIMS2, AMMECR1L, AC093787.2, GPR39,
MCM6, AC009951.5, MBD5, RND3, CACNB4, AC079790.1, ARL6IP6, RPRM, NR4A2, BAZ2B, RBMS1, MIR4785, DPP4, FIGN, LRP2, ENSG00000213160, METTL5, GAD1, AC007405.2, CDCA7, SP3, ENSG00000289296, CIRSR, SCRN3, HOXD11,
ENSG00000237380, HOXD1, HAGLR, AC019080.5, NEUROD1, CERKL, ZC3H15, OSGEPL1, OSGEPL1-AS1, PLCL1, SPATS2L, CASP10, CASP8, ENSG00000289698, CTLA4, CREB1, KANSL1L, AC068051.1, FN1, ENSG00000230695, PECR, TMEM169, MARCHF4, LINC01494, TUBA4A,
ENSG00000234193, MRPL44, COPS7B, EFHD1, ANO7, RBCK1, SCRT2, ENSG00000270299, C20orf202, SNPH, SDCBP2, AL359916.1, EBF4, TMEM239, RNF24, RASSF2, CRLS1, MCM8-AS1, LRRN4, ENSG00000229766, ENSG00000182621, BTBD3, TASP1, ENSG00000280229, AL121759.2,
LOC105372558, ENSG00000258197, ENSG00000230492, NANP, ZNF337-AS1, HM13-AS1, ABALON, ASXL1, CHMP4B, ZNF341-AS1, RALY, RALY-AS1, AL031668.1, ACSS2, EDEM2, PROCR, ENSG00000279253, GDF5, CEP250, MIR1289-1, SCAND1, AL035420.1, LOC100287792, SACK1D, OSER1,
OSER1-DT, PKIG, EPPIN, EPPIN-WFDC6, AL031687.1, AL133520.1, LOC101927377, ENSG00000289329, RPL35AP, PREX1, ARFGEF2, ZNFX1, ZFAS1, SNORD12C, ENSG00000277830, AL161937.1, LINC01275, RIPOR3, MIMS2, PMEPA1, NKILA, APCDD1L, APCDD1L-DT, GNAS, ATP5F1E,
ENSG00000289837, PSMA7, DIDO1, ZNF512B, ENSG00000235609, USP25, MIR99AHG, AP001172.2, CXADR, BTG3-AS1, C21orf91, MIR155, ATP5PF, GABPA, APP, APP-DT, ADAMTS1, ADAMTS5, CCT8, ENSG00000229046, PAXBP1, EPCIP-AS1, ENSG00000279690, CLDN14-AS1, ENSG00000289221,
VPS26C, AP001412.1, DYRK1A, KCNJ15, ERG, ETS2, BRWD1, ENSG00000255568, GET1, AP001628.2, CU104787.1, XKR3, MIR648, TBX1, KLHL22, MED15, PI4KA, CRKL, PPM1F, ENSG00000224086, ENSG00000286129, ENSG00000234928, AL022323.2, CRYBB2P1, ASPHD2,
CRYBB1, CHEK2, AC000035.1, LIF, LIF-AS2, RNU6-564P, AC004832.4, AC004832.5, SELENOM, RNU6-1128P, PIK3IP1, ENSG00000228839, PRR14L, ENSG00000230866, AL008723.1, TIMP3, LARGE1, LARGE1-AS1, HMGXB4, Z82244.1, RBFOX2, CACNG2, ENSG00000234688, MPST, SSTR3,
TNRC6B, EP300, MIR1281, EP300-AS1, ACO2, ENSG00000285531, CCDC134, SEPTIN3, TCF20, ENSG00000182057, RRP7A, SERHL2, A4GALT, SCUBE1-AS1, PHF21B, ENSG00000235159, ENSG00000289044, SETD5, JAGN1, GHRLOS, ENSG00000276678, SLC6A1, VGLL4, SYN2, PPARG,
SATB1, KCNH8, EFHB, KAT2B, AZI2, ZCWPW2, ENSG00000283563, ENSG00000287774, STT3B, PDCD6IP, PDCD6IP-DT, STAC, MYD88, GORASP1, RPL36P20, HIGD1A, ENSG00000280571, ENSG00000227245, ANO10, ENSG00000271192, ZNF445, ZNF852, ZNF35, SACM1L, ENSG00000230530,
DHX30, MAP4, NCKIPSD, IMPDH2, AC137630.3, SEMA3F, PCBP4, RPL29, SPCS1, ARHGEF3, AC097358.2, DNAH12, DNASE1L3, ADAMTS9, MITF, FOXP1, ENSG00000270562, ENSG00000163602, AC104435.2, SHQ1, GXYLT2, ROBO2, ROBO1, GBE1, HTR1F,
CRYBG3, ENSG00000282527, COL8A1, FILIP1L, TOMM70, LNP1, TMEM45A, TFG, SENP7, NXPE3, NFKBIZ, ENSG00000241754, ALCAM, CBLB, ENSG00000288848, ENSG00000239828, LINC01990, BBX, CD47, CIP2A, DZIP3, PHLDB2, AC117509.1, C3orf52, SLC35A5,
ATG3, LINC02044, SIDT1, USF3, ATP6V1A, AC108693.2, GRAMD1C, AC093010.2, ZBTB20-AS5, GAP43, TIMMDC1, ENSG00000272662, COX17, GOLGB1, ENSG00000288868, EAF2, IQCB1, ENSG00000275348, PARP9, DTX3L, MYLK, ITGB5, SNX4, ALDH1L1, ALDH1L1-AS2,
RN7SL698P, ISY1, ISY1-RAB43, ENSG00000288996, CNBP, LOC105374101, ENSG00000241673, PLXND1, ENSG00000248459, ATP2C1, NUDT16, NUDT16-DT, ACP3, ENSG00000243832, AMOTL2, EPHB1, MSL2, STAG1, STAG1-DT, ARMC8, FAIM, ZBTB38, TRPC1, AC072028.1, PLOD2,
WWTR1, WWTR1-AS1, ENSG00000244541, MBNL1, DHX36, MME, ENSG00000240875, AC092944.1, PTX3, ENSG00000243025, GFM1, MFSD1, AC080013.5, IQCJ-SCHIP1, TRIM59, TRIM59-IFT80, KPNA4, KRT8P12, LOC124900554, SLITRK3, ZBBX, GOLIM4, MECOM, ACTRT3, AC078802.1,
SLC7A14-AS1, AC026316.2, EIF5A2, AC061708.1, TNIK, ENSG00000279673, ENSG00000287899, FNDC3B, LINC02068, ECT2, TBL1XR1, LINC02015, ZNF639, GNB4, PEX5L, CCDC39-AS1, CCDC39, DNAJC19, SOX2-OT, ENSG00000237806, ENSG00000276074, SOX2, ENSG00000289435, RPL7L1P8, AC083801.2,
ENSG00000289859, SNHG33, HTR3D, ABCF3, CAMK2N2, EIF4G1, THPO, AC107294.3, LINC02069, MAP3K13, MIR548AQ, IGF2BP2, NMRAL2P, DNAJB11, TBCCD1, ENSG00000283390, ENSG00000197099, ENSG00000226652, EIF4A2, AC112907.3, MASP1, LOC101929130, FLJ42393, LPP, ENSG00000234076,
IL1RAP, GMNC, OSTN, LOC124906319, MB21D2, ENSG00000289385, CPN2, LSG1, XXYLT1-AS2, SDHAP2, MUC4, TNK2, TFRC, ENSG00000232065, NCBP2, AC128709.1, RUBCN, FYTTD1, DRC9, LMLN, ENSG00000232832, TMEM271, NEUID, AL121750.1, MSX1,
ENSG00000287331, LOC389199, GPR78, HMX1, BOD1L1, MIR5091, FBXL5, MED28, MED28-DT, LCORL, PACRGL, DHX15, SEL1L3, RBPJ, PCDH7, WDR19, ENSG00000249207, RFC1, KLB, AC095057.2, LINC02265, RBM47, ENSG00000285454, KCTD8, ATP10D,
ENSG00000286294, SLAIN2, FRYL, SGCB, KIT, CLOCK, ENSG00000272969, SRP72, ENSG00000289393, ARL9, HOPX, ADGRL3, YTHDC1, ADAMTS3, CDKL2, NAAA, NUP54, ENSG00000286074, FAM47E, FAM47E-STBD1, ENSG00000288888, CCNI, ENSG00000289496, PRDM8, PRDM8-AS1,
RASGEF1B, HNRNPD, ENSG00000272677, ENSG00000249960, ENSG00000289186, MIR575, HPSE, ENSG00000250546, NKX6-1, WDFY3, WDFY3-AS2, C4orf36, AFF1, ENSG00000284968, AC108516.1, NUDT9, HERC5, ENSG00000249755, SNCA, GRID2, ENSG00000248511, BMPR1B, TSPAN5, ENSG00000260641, ENSG00000249055,
MTTP, TRMT10A, NFKB1, UBE2D3, CXXC4, NPNT, DKK2, LEF1, COL25A1, COL25A1-DT, ELOVL6, ENSG00000288913, ENPEP, PITX2, TIFA, ANK2, ARSJ, SNHG8, SNORA24, SYNPO2, USP53, ENSG00000178636, PDE5A, MAD2L1, ENSG00000250938,
ENSG00000250344, QRFPR, TRPC3-AS1, FGF2, SPRY1, AC097462.3, MFSD8, ABHD18, LOC101927259, JADE1, PCDH18, SLC7A11, ENSG00000288785, NDUFC1, NAA15, ENSG00000145391, AC112236.2, NOAZFP, IL15, GAB1, SMAD1, ZNF827, SLC10A7, ENSG00000288998, TTC29,
LRBA, FHIP1A, FHIP1A-DT, FBXW7, ARFIP1, TIGD4, TRIM2, GRIA2, ETFDH, C4orf46, DDX60, DDX60L, PALLD, NEK1, CLCN3, GALNT7-DT, SAP30, LINC02268, CEP44, GPM6A, AC108169.1, ENSG00000177822, AC108142.1, SNX25, UFSP2,
CFAP96, CCDC110, ENSG00000249679, TLR3, PLEKHG4B, EXOC3, ENSG00000221990, MIR4456, BRD9, TRIP13, ADCY2, ENSG00000279002, AC091932.1, MARCHF6, MARCHF6-DT, TRIO, OTULIN, OTULIN-DT, ENSG00000249485, RETREG1, AC022113.1, BASP1, BASP1-AS1, ENSG00000248693, GUSBP1,
AC010445.1, CDH10, AC113347.4, ZFR, DNAJC21, NADK2, NIPBL, WDR70, GDNF, ENSG00000248587, RICTOR, ENSG00000289196, NIM1K, TMEM267, AC114956.3, EMB, LINC02118, PELO, ITGA1, ITGA2, AC008966.2, ARL15, ENSG00000288957, ENSG00000249069, CDC20B,
MIR449C, MTREX, DHX29, MIR5687, PLPP1, ENSG00000248727, ACTBL2, PLK2, RAB3C, PDE4D, MIR582, SHISAL2B, CWC27, PPWD1, CENPK, ERBIN, ENSG00000269961, PIK3R1, SLC30A5, TNPO1, ARHGEF28, RNU7-196P, FAM169A, ENSG00000271714, CERT1,
POLK, SV2C, ENSG00000248127, F2RL2, F2RL1, ENSG00000289924, ZBED3, ZBED3-AS1, PDE8B, THBS4, RASA1, CCNH, ENSG00000285190, MEF2C, MEF2C-AS1, ARRDC3-AS1, NR2F1, ENSG00000278905, ARSK, SKIC3, RHOBTB3, MIR583, ERAP2, LNPEP, PAM,
FER, MAN2A1, ENSG00000271849, SLC25A46, TSLP, AC010468.2, NREP, LINCADL, LOX, PRDM6, PRDM6-AS1, CSNK1G3, ENSG00000288766, FBN2, CDC42SE2, TH2LCRR, ZCCHC10, ENSG00000287054, C5orf15, JADE2, CAMLG, PCBD2, ENSG00000279799, MACROH2A1, CDC23,
ENSG00000120709, CDC25C, PAIP2, ENSG00000249689, NRG2, VTRNA1-1, ENSG00000292256, PCDHB7, ENSG00000274721, ENSG00000277968, FGF1, NR3C1, DPYSL3, ENSG00000289430, CSNK1A1, MIR378A, SMIM3, SLC36A1, GLULP1, SAP30L, SAP30L-AS1, LARP1, CYFIP2, NIPAL4, ENSG00000285868,
MARK2P11, ENSG00000279204, CCNJL, CCNG1, ENSG00000254186, KCNIP1, UBTD2, LINC01944, BNIP1, ENSG00000253172, CPEB4, HRH2, CPLX2, AC139491.3, AC138956.2, KIAA1191, PRR7, HMGB3P22, MIR340, FOXQ1, PSMG4, NRN1, ENSG00000279368, ENSG00000219993, TFAP2A,
SYCP2L, SMIM13, RNF182, ENSG00000234261, JARID2, JARID2-AS1, ATXN1, LOC127903862, CAP2, NUP153, ENSG00000272269, LNC-LBCS, ID4, SOX4, AL512380.2, NRSN1, DCDC2, ALDH5A1, C6orf62, ENSG00000288851, CARMIL1, H4C1, H2AC4, H4C3, ENSG00000283064,
H3C4, H1-3, BTN3A2, BTN2A2, BTN3A1, BTN2A3P, BTN3A3, BTN2A1, HCG11, H2BC12, H2AC12, ZNF204P, H3C10, H2BC15, H2AC15, AL358933.1, ZSCAN16-AS1, ZSCAN9, ZSCAN31, ENSG00000289467, ENSG00000290051, LINC00533, ENSG00000225173, LINC01623, ENSG00000204709,
RN7SL471P, GABBR1, ZDHHC20P1, HLA-F-AS1, ENSG00000227758, ENSG00000273340, AL645939.5, POLR1H, POLR1HASP, ENSG00000278773, TRIM26, MDC1, TUBB, GTF2H4, ENSG00000288473, HCG27, AL662844.4, MICA, DDX39B, SNORD84, LST1, MIR6832, APOM, BAG6, C6orf47,
SAPCD1, RNA5SP206, AGPAT1, HLA-DQA1, HLA-DOB, TAP1, PSMB9, TAPBP, PHF1, ITPR3, LEMD2, SCUBE3, PPARD, MIR5690, CLPSL2, SRPK1, STK38, PI16, RNF8, MDGA1, ANKRD18EP, KCNK5, OARD1, FOXP4, FOXP4-AS1,
TFEB, USP49, CCND3, TAF8, GUCA1B, UBR2, BICRAL, PEX39, CNPY3, ENSG00000287825, SRF, ENSG00000220614, POLR1C, NFKBIE, SUPT3H, CLIC5, ANKRD66, CD2AP, ENSG00000270761, MCM3, CILK1, FBXO9, LRRC1, LRRC1-DT, DST,
PHF3, ADGRB3, ENSG00000230910, LMBRD1, LINC00472, KHDC3L, EEF1A1, FILIP1, HMGN3, HMGN3-AS1, IBTK, TPBG, ENSG00000286875, SMARCE1P2, ZNF292, LOC124901355, LYRM2, MDN1, EPHA7, ENSG00000287683, ENSG00000289081, NDUFAF4, POU3F2, SIM1, POPDC1,
POPDC1-AS1, PREP, ENSG00000286084, PRDM1, RTN4IP1, QRSL1, LINC02532, BEND3, SNX3, ENSG00000286562, ENSG00000287044, SESN1, CD164, AL359711.2, MICAL1, ENSG00000286691, GTF3C6, FYN, FYN-DT, LAMA4, MARCKS, HS3ST5, DSE, RFX6, VGLL2,
ENSG00000287253, DCBLD1, SLC35F1, FAM184A, MAN1A1, AL078600.1, TBC1D32, GJA1, RNF217-AS1, HEY2, HEY2-AS1, CENPW, RSPO3, RNF146, RNA5SP217, ECHDC1, KIAA0408, ARHGAP18, L3MBTL3, EPB41L2, AKAP7, ENPP1, MOXD1, SLC18B1, TBPL1,
LOC128092253, MYB, PERP, ABRACL, TXLNB, ENSG00000234147, VTA1, NMBR, LTV1, STX11, FBXO30, SASH1, UST, TAB2, PCMT1, PLEKHG1, ENSG00000213089, AL138733.2, ESR1, SYNE1-AS1, AL355297.2, MIR4466, ZDHHC14, AL117344.2, SNX9-AS1,
SERAC1, GTF2H5, SRP72P2, FNDC1, FNDC1-AS1, WTAP, MAP3K4, MAP3K4-AS1, AGPAT4, ENSG00000216624, PHF10, AL354892.1, AL354892.2, AL731684.1, SUN1, AC024028.1, SDK1, SDK1-AS1, RNF216P1, ENSG00000288620, SLC29A4, RPA3, UMAD1, ENSG00000283549, PHF14,
ETV1, TSPAN13, AHR, SNX13, ENSG00000279048, GIRGL, ENSG00000285592, RN7SL542P, IL6, TOMM7, ENSG00000286703, IGF2BP3, TRA2A, CCDC126, CBX3, HNRNPA2B1, HOXA2, ENSG00000253552, HOXA-AS3, HOXA3, ENSG00000272801, ENSG00000273433, HOXA7, HOXA10, HOXA10-HOXA9,
HOXA11-AS, ENSG00000276496, ENSG00000277966, ENSG00000278334, CREB5, CPVL, CHN2, AC004593.2, DPY19L2P3, ENSG00000227014, NOD1, KBTBD2, BBS9, ENSG00000228015, SEPTIN7, SEPTIN7-DT, MATCAP2, ELMO1, SFRP4, AMPH, VPS41, ENSG00000188185, MPLKIP, INHBA, GLI3,
PSMA2, MRPL32, ENSG00000256646, STK17A, TUBG1P, UBE2D4, DBNL, AC011228.2, VOPP1, NIPSNAP2, ZNF680, CCT6P1, LINC03006, CCT6A2P, AUTS2, SPDYE10, VPS37D, EIF4H, GTF2I, ENSG00000275121, YWHAG, GNAI1, SEMA3C, SEMA3E, SEMA3A,
TMEM243, SRI, STEAP2, STEAP2-AS1, AC002456.1, ANKIB1, KRIT1, ENSG00000285953, ENSG00000289027, TFPI2, ENSG00000234695, ENSG00000278388, GNG11, BET1, PPP1R9A, PON2, DLX6, BAIAP2L1, PDAP1, BUD31, ZNF394, COPS6, TRAPPC14, AC005071.1, ENSG00000289690,
ENSG00000289691, TSC22D4, ENSG00000289760, AGFG2, FBXO24, EPHB4, TRIM56, MOGAT3, DNAJC2, PSMC2, ENSG00000235354, ENSG00000228393, SRPK2, ATXN7L1, SYPL1, HBP1, IMMP2L, IFRD1, LOC128031837, ENSG00000288640, TMEM168, FOXP2, LINC01392, ENSG00000279086, CAPZA2,
ENSG00000273571, ENSG00000273596, ENSG00000276100, AC106873.1, ENSG00000004866, MIR6132, KCND2, AASS, ENSG00000234418, FEZF1, FEZF1-AS1, IQUB, ZNF800, ARF5, SND1, ENSG00000240790, IRF5, ENSG00000242162, RNY1P11, AHCYL2, CPA5, LINC-PINT, RPL27P11, AKR1B1, CALD1,
MTPN, CREB3L2-AS1, LUC7L2, ST13P17, RNU1-58P, RAB19, FAM131B, RNY4, RNY1, GHET1, ZNF786, ZNF398, ZNF425, ZNF783, GBX1, SMARCD3, AC005486.1, NUB1, PRKAG2, GALNT11, LINC01003, EN2, EN2-DT, CNPY1, AC008060.2,
SHH, NOM1, DNAJB6, LINC01022, KBTBD11, MYOM2, AGPAT5, PRAG1, ERI1, MIR124-1HG, MIR124-1, ENSG00000227203, DLC1, SGCZ, VPS37A, CNOT7, MTMR7, ENSG00000279271, SLC7A2-IT1, ENSG00000280453, FGL1, ASAH1, ENSG00000245281, PSD3, CSGALNACT1,
LPL, GFRA2, DMTN, LGI3, BMP1, BIN3, EGR3, TNFRSF10B, TNFRSF10B-AS1, CHILL1, LOXL2, NKX3-1, AC107373.3, BNIP3L, SDAD1P1, DPYSL2, STMN4, EPHX2, CCDC25, RNU6-1276P, PBK, NUGGC, ELP3, INTS9, HMBOX1,
ENSG00000288735, AC090820.2, GSR, UBXN8, NRG1, TTI2, SNORD13, DUSP26, BRF2, TACC1, GPAT4, ENSG00000253133, AP3M2, PLAT, POLB, AC090739.1, SPIDR, AC064807.3, ATP6V1H, TGS1, TMEM68, SDCBP, RAB2A, ENSG00000251396, AC068389.1,
PDE7A, ENSG00000272192, AC084082.1, MYBL1, VCPIP1, C8orf44-SGK3, SGK3, CSPP1, COPS5, C8orf34, C8orf34-AS1, ENSG00000247570, ELOC, DSTNP3, AC087627.1, CASC9, HNF4G, ZFHX4, PEX2, ENSG00000288756, TPD52, AC011773.1, TMEM64, C8orf88, OTUD6B,
OTUD6B-AS1, RUNX1T1, AC023632.5, DPY19L4, CCNE2, PLEKHF2, CFAP418, UQCRB, UQCRB-AS1, MTERF3, SDC2, ERICH5, POP1, RIDA, STK3, OSR2, POLR2K, RNU6-1092P, YWHAZ, RRM2B, ENSG00000246263, KLF10, AZIN1, ENSG00000253320, ENSG00000289653,
LOC105369147, FZD6, ENSG00000253477, ENSG00000285982, RIMS2, OXR1, ENSG00000253582, ANGPT1, TRPS1, EIF3H, RAD21, RAD21-AS1, EXT1, SAMD12, ENSG00000281641, CCN3, HAS2, TMEM65, NSMCE2, WASHC5, TRIB1, MYC, RNVU1-32, PVT1, NDRG1,
AC083843.2, ENSG00000289405, ENSG00000253288, TRAPPC9, ENSG00000253605, PPP1R16A, ZNF34, KANK1, LOC124902108, DMRT3, AK3, CD274, PTPRD, LURAP1L, NFIB, PSIP1, CCDC171, DENND4C, FOCAD, MIR31HG, CDKN2A, CDKN2B-AS1, AL449423.1, CDKN2B, ENSG00000277653,
LOC105375992, MOB3B, ENSG00000285103, C9orf72, APTX, DNAJA1, SPINK4, SUGT1P1, DCAF12, KIF24, RN7SKP24, GALT, ENSG00000258728, LOC100420114, FANCG, PIGO, PIGO-AS1, CREB3, MIR6853, RECK, ZCCHC7, LOC105376034, ALDH1B1, PABIR1, TJP2,
CFAP95, CFAP95-DT, CEMIP2, ZFAND5, ENSG00000288865, RORB, GCNT1, TLE4, IDNK, HNRNPK, RMI1, NTRK2, ISCA1, GAS1, SPIN1, LOC124902204, NXNL2, CKS2, MIR3153, SECISBP2, SEMA4D, ENSG00000285907, SYK, ENSG00000289123, AUH,
IPPK, ZNF484, PTPDC1, PTCH1, SEC61B, ALDOB, ENSG00000270982, ZNF462, RAD23B, KLF4, ELP1, ABITRAM, SVEP1, POLE3, C9orf43, ZNF618, TNC, GSN, GGTA1, RC3H2, ZBTB26, ENSG00000225078, LHX2-AS1, PPP6C, GAPVD1,
ENSG00000229582, ZBTB43, ENSG00000288995, AL360268.2, PTGES2, GOLGA2, SWI5, ENDOG, LRRC8A, KYAT1, PTPA, LINC01503, FNBP1, FUBP3, PRDM12, ABL1, GFI1B, GBGT1, ENSG00000285245, ENSG00000290588, ENSG00000185960, CSF2RA, CD99, TBL1X, ARHGAP6,
TCEANC, PIGA, CA5BP1, TXLNG, NHS, ENSG00000289472, POLA1, ENSG00000271088, AL592164.2, DDX3X, CASK, ENSG00000220125, SLC35A2, GRIPAP1, WDR45, ENSG00000288053, RNU4-52P, SYP-AS1, CPSF1P2, TSPYL2, IQSEC2, RPSAP62, HUWE1, PHF8, WNK3,
APEX2, UBQLN2, NBDY, FAAH2, ARHGEF9, LOC128031833, ZC4H2, IGBP1, RPS23P8, FOXO4, NONO, OGT, FTX, ENSG00000277922, UPRT, MAGT1, BRWD3, LOC124905202, SH3BGRL, ENSG00000279437, ZNF711, SATL1, DIAPH2, SRPX2, SYTL4,
ENSG00000270813, ENSG00000204071, LOC105373299, TCEAL9, TCEAL1, TBC1D8B, TSC22D3, NCBP2L, MID2, COL4A5, COL4A6, AMMECR1, ENSG00000289287, MIR766, ENSG00000101883, NKAPP1, CUL4B, GRIA3, THOC2, XIAP, SMARCA1, SLC25A14, ENOX2, RAP2C, MBNL3,
PHF6, SMIM10, SLC9A6, ARHGEF6, GPR101, FGF13, EOLA1, EOLA1-DT, HCFC1, PLXNA3, FUNDC2, SPRY3
